microRNA set: endosome (GO:0005768)
Species: Sus scrofa
Database: miEAA, GO Annotations indirect mature

microRNAs (1):
ssc-miR-199a-5p
